Organism: Sus scrofa
Source: Gene Ontology annotations
Aspect: biological process
Evidence codes: IEA electronic annotation

Genes annotated directly (1):
- NOTCH1 (notch receptor 1): involved in, IEA

Further genes annotated to more specific terms (2):
MAML1, TBX5

GO term: atrioventricular node development
The process whose specific outcome is the progression of the atrioventricular (AV) node over time, from its formation to the mature structure. The AV node is part of the cardiac conduction system that controls the timing of ventricle contraction by receiving electrical signals from the sinoatrial (SA) node and relaying them to the His-Purkinje system.
Identifier: GO:0003162
Synonyms: AV node development
Parent terms: is a cardiac muscle tissue development; part of cardiac conduction system development
Child terms with annotated genes: atrioventricular node cell differentiation (2)
